Organism: Homo sapiens
Source: miEAA, miRTarBase mature

microRNAs (7):
- hsa-miR-5187-5p
- hsa-miR-552-3p
- hsa-miR-619-5p
- hsa-miR-6506-5p
- hsa-miR-6728-5p
- hsa-miR-6744-5p
- hsa-miR-764

microRNA set: SLC44A4
